increased cell population growth on proline nitrogen source
Schizosaccharomyces pombe, PomBase single-locus phenotype annotations

A vegetative cell population phenotype in which cell growth is increased relative to normal in a medium containing proline as the nitrogen source.

Identifier: FYPO:0009028
Synonyms: increased vegetative cell growth on proline nitrogen source
Parent terms: is a increased vegetative cell population growth

Genes whose perturbation gives this phenotype (411):
- SPOM_SPNCRNA.1088: SPNCRNA.1088+ (wild_type, Overexpression, cell growth assay) PMID:34984977
- SPOM_SPAC227.17C (uncharacterized protein): rea1delta (deletion, cell growth assay) PMID:37787768
- nup61: nup61delta (deletion, cell growth assay) PMID:37787768
- gem1: gem1delta (deletion, cell growth assay) PMID:37787768
- lys1: lys1delta (deletion, cell growth assay) PMID:37787768
- rhp14: rhp14delta (deletion, cell growth assay) PMID:37787768
- rad57: rad57delta (deletion, cell growth assay) PMID:37787768
- dsc4: dsc4delta (deletion, cell growth assay) PMID:37787768
- mug73: mug73delta (deletion, cell growth assay) PMID:37787768
- rps1701: rps1701delta (deletion, cell growth assay) PMID:37787768
- trm82: trm82delta (deletion, cell growth assay) PMID:37787768
- nxt3: nxt3delta (deletion, cell growth assay) PMID:37787768
- SPOM_SPNCRNA.31: SPNCRNA.31+ (wild_type, Overexpression, cell growth assay) PMID:34984977
- rps502: rps502delta (deletion, cell growth assay) PMID:37787768
- rad55: rad55delta (deletion, cell growth assay) PMID:37787768
- pho2: pho2delta (deletion, cell growth assay) PMID:37787768
- pro1: pro1delta (deletion, cell growth assay) PMID:37787768
- SPOM_SPNCRNA.1039: SPNCRNA.1039+ (wild_type, Overexpression, cell growth assay) PMID:34984977
- trm61: trm61delta (deletion, cell growth assay) PMID:37787768
- fhl1: fhl1delta (deletion, cell growth assay) PMID:37787768
- hal4: hal4delta (deletion, cell growth assay) PMID:37787768
- ubi1 (ubiquitin-60S ribosomal protein L40 fusion protein): ubi1delta (deletion, cell growth assay) PMID:37787768
- vps41: vps41delta (deletion, cell growth assay) PMID:37787768
- rpl2702: rpl2702delta (deletion, cell growth assay) PMID:37787768
- nce103: nce103delta (deletion, cell growth assay) PMID:37787768
- rdi1: rdi1delta (deletion, cell growth assay) PMID:37787768
- his6: his6delta (deletion, cell growth assay) PMID:37787768
- lip2: lip2delta (deletion, cell growth assay) PMID:37787768
- rps1702: rps1702delta (deletion, cell growth assay) PMID:37787768
- ilv6: ilv6delta (deletion, cell growth assay) PMID:37787768
- gap1: gap1delta (deletion, cell growth assay) PMID:37787768
- clr1: clr1delta (deletion, cell growth assay) PMID:37787768
- SPOM_SPNCRNA.389: SPNCRNA.389+ (wild_type, Overexpression, cell growth assay) PMID:34984977
- cox19: cox19delta (deletion, cell growth assay) PMID:37787768
- rpl1801: rpl1801delta (deletion, cell growth assay) PMID:37787768
- elp2: elp2delta (deletion, cell growth assay) PMID:37787768
- coq11: coq11delta (deletion, cell growth assay) PMID:37787768
- SPOM_SPNCRNA.137: SPNCRNA.137+ (wild_type, Overexpression, cell growth assay) PMID:34984977
- trm734: trm734delta (deletion, cell growth assay) PMID:37787768
- SPOM_SPNCRNA.284: SPNCRNA.284+ (wild_type, Overexpression, cell growth assay) PMID:34984977
- arf6: arf6delta (deletion, cell growth assay) PMID:37787768
- rsa3: rsa3delta (deletion, cell growth assay) PMID:37787768
- lat1: lat1delta (deletion, cell growth assay) PMID:37787768
- rpl3602 (60S ribosomal protein L36): rpl3602delta (deletion, cell growth assay) PMID:37787768
- rpl4302: rpl4302delta (deletion, cell growth assay) PMID:37787768
- SPOM_SPNCRNA.628: SPNCRNA.628+ (wild_type, Overexpression, cell growth assay) PMID:34984977; SPNCRNA.628(732-1573) (partial_nucleotide_deletion, Overexpression, cell growth assay) PMID:34984977
- met11 (methylenetetrahydrofolate reductase Met11): met11delta (deletion, cell growth assay) PMID:37787768
- clr2: clr2delta (deletion, cell growth assay) PMID:37787768
- ski2: ski2delta (deletion, cell growth assay) PMID:37787768
- aps1 (diadenosine 5',5'''-p1,p6-hexaphosphate hydrolase Aps1): aps1delta (deletion, cell growth assay) PMID:37787768
- nmd5: nmd5delta (deletion, cell growth assay) PMID:37787768
- SPOM_SPAC212.03: SPAC212.03delta (deletion, cell growth assay) PMID:37787768
- tlg2: tlg2delta (deletion, cell growth assay) PMID:37787768
- ccs1: ccs1delta (deletion, cell growth assay) PMID:37787768
- SPOM_SPNCRNA.1097: SPNCRNA.1097+ (wild_type, Overexpression, cell growth assay) PMID:34984977
- SPOM_SPAP8A3.07C: aro3delta (deletion, cell growth assay) PMID:37787768
- rps1002: rps1002delta (deletion, cell growth assay) PMID:37787768
- spn1: spn1delta (deletion, cell growth assay) PMID:37787768
- apl4: apl4delta (deletion, cell growth assay) PMID:37787768
- SPOM_SPNCRNA.738: SPNCRNA.738+ (wild_type, Overexpression, cell growth assay) PMID:34984977
- rok1: rok1delta (deletion, cell growth assay) PMID:37787768
- meu29: meu29delta (deletion, cell growth assay) PMID:37787768
- sme2: sme2(9-528) (partial_nucleotide_deletion, Overexpression, cell growth assay) PMID:34984977
- sre2: sre2delta (deletion, cell growth assay) PMID:37787768
- pmk1: pmk1delta (deletion, cell growth assay) PMID:37787768
- utr4: utr4delta (deletion, cell growth assay) PMID:37787768
- elf1: elf1delta (deletion, cell growth assay) PMID:37787768
- php3 (CCAAT-binding factor complex subunit Php3): php3delta (deletion, cell growth assay) PMID:37787768
- ade4: ade4delta (deletion, cell growth assay) PMID:37787768
- vtc4: vtc4delta (deletion, cell growth assay) PMID:37787768
- csi1: csi1delta (deletion, cell growth assay) PMID:37787768
- sbh1: sbh1delta (deletion, cell growth assay) PMID:37787768
- dsc3: dsc3delta (deletion, cell growth assay) PMID:37787768
- rps101: rps101delta (deletion, cell growth assay) PMID:37787768
- hus5: hus5delta (deletion, cell growth assay) PMID:37787768
- rpp103: rpp103delta (deletion, cell growth assay) PMID:37787768
- ilv1: ilv1delta (deletion, cell growth assay) PMID:37787768
- prl12: prl12+ (wild_type, Overexpression, cell growth assay) PMID:34984977
- sgf11: sgf11delta (deletion, cell growth assay) PMID:37787768
- kgd1: kgd1delta (deletion, cell growth assay) PMID:37787768
- shm1: shm1delta (deletion, cell growth assay) PMID:37787768
- leu1: leu1delta (deletion, cell growth assay) PMID:37787768
- med20 (mediator complex subunit Med20): med20delta (deletion, cell growth assay) PMID:37787768
- lys4: lys4delta (deletion, cell growth assay) PMID:37787768
- mpc2: mpc2delta (deletion, cell growth assay) PMID:37787768
- clr4: clr4delta (deletion, cell growth assay) PMID:37787768
- trm401: trm401delta (deletion, cell growth assay) PMID:37787768
- SPOM_SPNCRNA.400: SPNCRNA.400+ (wild_type, Overexpression, cell growth assay) PMID:34984977
- ash2: ash2delta (deletion, cell growth assay) PMID:37787768
- apn2: apn2delta (deletion, cell growth assay) PMID:37787768
- tup12 (transcriptional corepressor Tup12): tup12delta (deletion, cell growth assay) PMID:37787768
- rpl3702: rpl3702delta (deletion, cell growth assay) PMID:37787768
- vac7: vac7delta (deletion, cell growth assay) PMID:37787768
- kti12: kti12delta (deletion, cell growth assay) PMID:37787768
- bot1: bot1delta (deletion, cell growth assay) PMID:37787768
- hip3 (histone chaperone Hip3): hip3delta (deletion, cell growth assay) PMID:37787768
- rps23: rps23delta (deletion, cell growth assay) PMID:37787768
- rqt3: rqt3delta (deletion, cell growth assay) PMID:37787768
- eif21: eif21delta (deletion, cell growth assay) PMID:37787768
- SPOM_SPNCRNA.974: SPNCRNA.974+ (wild_type, Overexpression, cell growth assay) PMID:34984977
- cat1: cat1delta (deletion, cell growth assay) PMID:37787768
- sdo1: sdo1delta (deletion, cell growth assay) PMID:37787768
- apl6: apl6delta (deletion, cell growth assay) PMID:37787768
- SPOM_SPCC70.04C: npr1delta (deletion, cell growth assay) PMID:37787768
- SPOM_SPNCRNA.1306: SPNCRNA.1306+ (wild_type, Overexpression, cell growth assay) PMID:34984977
- pmt3: pmt3delta (deletion, cell growth assay) PMID:37787768
- grx5: grx5delta (deletion, cell growth assay) PMID:37787768
- rad50: rad50delta (deletion, cell growth assay) PMID:37787768
- ppk32: ppk32delta (deletion, cell growth assay) PMID:37787768
- rps1101: rps1101delta (deletion, cell growth assay) PMID:37787768
- SPOM_SPNCRNA.745: SPNCRNA.745+ (wild_type, Overexpression, cell growth assay) PMID:34984977
- SPOM_SPNCRNA.388: SPNCRNA.388(75-1575) (partial_nucleotide_deletion, Overexpression, cell growth assay) PMID:34984977
- omt3: omt3+ (wild_type, Overexpression, cell growth assay) PMID:34984977
- rpl1602: rpl1602delta (deletion, cell growth assay) PMID:37787768
- btf3: btf3delta (deletion, cell growth assay) PMID:37787768
- SPOM_SPNCRNA.965: SPNCRNA.965+ (wild_type, Overexpression, cell growth assay) PMID:34984977
- swd22 (Set1C-histone-H3K4 methyltransferase complex subunit Swd2): swd22delta (deletion, cell growth assay) PMID:37787768
- rpl2002: rpl2002delta (deletion, cell growth assay) PMID:37787768
- rpl15: rpl15delta (deletion, cell growth assay) PMID:37787768
- rad24 (14-3-3 protein Rad24): rad24delta (deletion, cell growth assay) PMID:37787768
- omh6: omh6delta (deletion, cell growth assay) PMID:37787768
- ppr10: ppr10delta (deletion, cell growth assay) PMID:37787768
- rsv1: rsv1delta (deletion, cell growth assay) PMID:37787768
- rpl2301: rpl2301delta (deletion, cell growth assay) PMID:37787768
- yam8: yam8delta (deletion, cell growth assay) PMID:37787768
- rpl1902: rpl1902delta (deletion, cell growth assay) PMID:37787768
- thi201: thi201delta (deletion, cell growth assay) PMID:37787768
- hmo1 (upstream binding transcription factor, RNA polymerase I specific, Hmo1): hmo1delta (deletion, cell growth assay) PMID:37787768
- rhp23: rhp23delta (deletion, cell growth assay) PMID:37787768
- pom1: pom1delta (deletion, cell growth assay) PMID:37787768
- nup37: nup37delta (deletion, cell growth assay) PMID:37787768
- ght5: ght5delta (deletion, cell growth assay) PMID:37787768
- new20: new20delta (deletion, cell growth assay) PMID:37787768
- mce1: mce1delta (deletion, cell growth assay) PMID:37787768
- rnh202: rnh202delta (deletion, cell growth assay) PMID:37787768
- int6: int6delta (deletion, cell growth assay) PMID:37787768
- erp5: erp5delta (deletion, cell growth assay) PMID:37787768
- rpl4301: rpl4301delta (deletion, cell growth assay) PMID:37787768
- spe2: spe2delta (deletion, cell growth assay) PMID:37787768
- ssn6: ssn6delta (deletion, cell growth assay) PMID:37787768
- tea1: tea1delta (deletion, cell growth assay) PMID:37787768
- rpl2402: rpl2402delta (deletion, cell growth assay) PMID:37787768
- rps2802: rps2802delta (deletion, cell growth assay) PMID:37787768
- SPOM_SPBC776.06C: SPBC776.06cdelta (deletion, cell growth assay) PMID:37787768
- wis4: wis4delta (deletion, cell growth assay) PMID:37787768
- sgf29: sgf29delta (deletion, cell growth assay) PMID:37787768
- rpl1601: rpl1601delta (deletion, cell growth assay) PMID:37787768
- prl37: prl37+ (wild_type, Overexpression, cell growth assay) PMID:34984977
- set1: set1delta (deletion, cell growth assay) PMID:37787768
- rps1401: rps1401delta (deletion, cell growth assay) PMID:37787768
- new25: new25delta (deletion, cell growth assay) PMID:37787768
- SPOM_SPNCRNA.996: SPNCRNA.996((-74)-487) (partial_nucleotide_deletion, Overexpression, cell growth assay) PMID:34984977; SPNCRNA.996+ (wild_type, Overexpression, cell growth assay) PMID:34984977
- pro2: pro2delta (deletion, cell growth assay) PMID:37787768
- his1: his1delta (deletion, cell growth assay) PMID:37787768
- SPOM_SPNCRNA.934: SPNCRNA.934+ (wild_type, Overexpression, cell growth assay) PMID:34984977
- sep1: sep1delta (deletion, cell growth assay) PMID:37787768
- spc34: spc34delta (deletion, cell growth assay) PMID:37787768
- tif452: tif452delta (deletion, cell growth assay) PMID:37787768
- swd1 (Set1C complex subunit Swd1): swd1delta (deletion, cell growth assay) PMID:37787768
- rox3: rox3delta (deletion, cell growth assay) PMID:37787768
- knd1: knd1delta (deletion, cell growth assay) PMID:37787768
- atp2: atp2delta (deletion, cell growth assay) PMID:37787768
- SPOM_SPNCRNA.90: SPNCRNA.90+ (wild_type, Overexpression, cell growth assay) PMID:34984977
- pof15 (F-box protein): pof15delta (deletion, cell growth assay) PMID:37787768
- ltv1: ltv1delta (deletion, cell growth assay) PMID:37787768
- nop16: nop16delta (deletion, cell growth assay) PMID:37787768
- cbf11: cbf11delta (deletion, cell growth assay) PMID:37787768
- png1: png1delta (deletion, cell growth assay) PMID:37787768
- pli1: pli1delta (deletion, cell growth assay) PMID:37787768
- rpl1101: rpl1101delta (deletion, cell growth assay) PMID:37787768
- apq12: apq12delta (deletion, cell growth assay) PMID:37787768
- rad51: rad51delta (deletion, cell growth assay) PMID:37787768
- SPOM_SPBC1861.05 (carbohydrate kinase): SPBC1861.05delta (deletion, cell growth assay) PMID:37787768
- SPOM_SPNCRNA.1460: SPNCRNA.1460+ (wild_type, Overexpression, cell growth assay) PMID:34984977
- coq5 (C-methytransferase): coq5delta (deletion, cell growth assay) PMID:37787768
- rpl1002: rpl1002delta (deletion, cell growth assay) PMID:37787768
- his3: his3delta (deletion, cell growth assay) PMID:37787768
- SPOM_SPNCRNA.394 (ncRNA): SPNCRNA.394+ (wild_type, Overexpression, cell growth assay) PMID:34984977
- SPOM_SPAC1805.14: SPAC1805.14delta (deletion, cell growth assay) PMID:37787768
- rpl3601 (60S ribosomal protein L36): rpl3601delta (deletion, cell growth assay) PMID:37787768
- SPOM_SPNCRNA.87: SPNCRNA.87+ (wild_type, Overexpression, cell growth assay) PMID:34984977
- bub1: bub1delta (deletion, cell growth assay) PMID:37787768
- mex67: mex67delta (deletion, cell growth assay) PMID:37787768
- pfa3: pfa3delta (deletion, cell growth assay) PMID:37787768
- tea3: tea3delta (deletion, cell growth assay) PMID:37787768
- prl59: prl59+ (wild_type, Overexpression, cell growth assay) PMID:34984977
- rdp1: rdp1delta (deletion, cell growth assay) PMID:37787768
- ppr7: ppr7delta (deletion, cell growth assay) PMID:37787768
- otu2: otu2delta (deletion, cell growth assay) PMID:37787768
- pfa5: pfa5delta (deletion, cell growth assay) PMID:37787768
- SPOM_SPAC56E4.03: SPAC56E4.03delta (deletion, cell growth assay) PMID:37787768
- rpp102: rpp102delta (deletion, cell growth assay) PMID:37787768
- adh1 (alcohol dehydrogenase Adh1): adh1delta (deletion, cell growth assay) PMID:37787768
- ada2: ada2delta (deletion, cell growth assay) PMID:37787768
- rpl1201: rpl1201delta (deletion, cell growth assay) PMID:37787768
- win1: win1delta (deletion, cell growth assay) PMID:37787768
- mtl16: mtl16delta (deletion, cell growth assay) PMID:37787768
- ade8 (adenylosuccinate lyase Ade8): ade8delta (deletion, cell growth assay) PMID:37787768
- ltc1 (sterol transfer protein Ltc1): ltc1delta (deletion, cell growth assay) PMID:37787768
- tea2: tea2delta (deletion, cell growth assay) PMID:37787768
- idh1: idh1delta (deletion, cell growth assay) PMID:37787768
- qcr2 (ubiquinol-cytochrome-c reductase complex core protein Qcr2): qcr2delta (deletion, cell growth assay) PMID:37787768
- dhm1: dhm1delta (deletion, cell growth assay) PMID:37787768
- fbh1: fbh1delta (deletion, cell growth assay) PMID:37787768
- SPOM_SPNCRNA.187 (ncRNA): SPNCRNA.187+ (wild_type, Overexpression, cell growth assay) PMID:34984977
- ppr1: ppr1delta (deletion, cell growth assay) PMID:37787768
- rps2601 (40S ribosomal protein eS26): rps2601delta (deletion, cell growth assay) PMID:37787768
- wss1: wss1delta (deletion, cell growth assay) PMID:37787768
- cwf12: cwf12delta (deletion, cell growth assay) PMID:37787768
- SPOM_SPNCRNA.30: SPNCRNA.30+ (wild_type, Overexpression, cell growth assay) PMID:34984977
- rpl2401 (60S ribosomal protein eL24): rpl2401delta (deletion, cell growth assay) PMID:37787768
- fkh2: fkh2delta (deletion, cell growth assay) PMID:37787768
- dbl2: dbl2delta (deletion, cell growth assay) PMID:37787768
- SPOM_SPNCRNA.1651: SPNCRNA.1651((-9)-95) (partial_nucleotide_deletion, Overexpression, cell growth assay) PMID:34984977
- SPOM_SPNCRNA.242: SPNCRNA.242+ (wild_type, Overexpression, cell growth assay) PMID:34984977
- php5: php5delta (deletion, cell growth assay) PMID:37787768
- swi3: swi3delta (deletion, cell growth assay) PMID:37787768
- cul4: cul4delta (deletion, cell growth assay) PMID:37787768
- med13: med13delta (deletion, cell growth assay) PMID:37787768
- ctp1: ctp1delta (deletion, cell growth assay) PMID:37787768
- sir1: sir1delta (deletion, cell growth assay) PMID:37787768
- mim1: mim1delta (deletion, cell growth assay) PMID:37787768
- SPOM_SPBC17A3.06: SPBC17A3.06delta (deletion, cell growth assay) PMID:37787768
- zip1: zip1delta (deletion, cell growth assay) PMID:37787768
- sno1: sno1delta (deletion, cell growth assay) PMID:37787768
- emr1: emr1delta (deletion, cell growth assay) PMID:37787768
- cdt2: cdt2delta (deletion, cell growth assay) PMID:37787768
- SPOM_SPNCRNA.256: SPNCRNA.256+ (wild_type, Overexpression, cell growth assay) PMID:34984977
- amk2: amk2delta (deletion, cell growth assay) PMID:37787768
- SPOM_SPNCRNA.1443: SPNCRNA.1443+ (wild_type, Overexpression, cell growth assay) PMID:34984977
- SPOM_SPNCRNA.808: SPNCRNA.808+ (wild_type, Overexpression, cell growth assay) PMID:34984977
- atp12: atp12delta (deletion, cell growth assay) PMID:37787768
- arg41: arg41delta (deletion, cell growth assay) PMID:37787768
- tho3: tho3delta (deletion, cell growth assay) PMID:37787768
- aps3: aps3delta (deletion, cell growth assay) PMID:37787768
- SPOM_SPCC794.15: SPCC794.15delta (deletion, cell growth assay) PMID:37787768
- leu3: leu3delta (deletion, cell growth assay) PMID:37787768
- tma20: tma20delta (deletion, cell growth assay) PMID:37787768
- SPOM_SPCC594.04C: SPCC594.04cdelta (deletion, cell growth assay) PMID:37787768
- ppr8: ppr8delta (deletion, cell growth assay) PMID:37787768
- ade10: ade10delta (deletion, cell growth assay) PMID:37787768
- pik3: pik3delta (deletion, cell growth assay) PMID:37787768
- SPOM_SPNCRNA.1501: SPNCRNA.1501(1098-2471) (partial_nucleotide_deletion, Overexpression, cell growth assay) PMID:34984977
- ctu2 (cytosolic thiouridylase subunit Ctu2): ctu2delta (deletion, cell growth assay) PMID:37787768
- utp16: utp16delta (deletion, cell growth assay) PMID:37787768
- tma22: tma22delta (deletion, cell growth assay) PMID:37787768
- prf1: prf1delta (deletion, cell growth assay) PMID:37787768
- ham1 (nucleoside triphosphatase Ham1): ham1delta (deletion, cell growth assay) PMID:37787768
- prl46: prl46+ (wild_type, Overexpression, cell growth assay) PMID:34984977
- rps1102: rps1102delta (deletion, cell growth assay) PMID:37787768
- hip4: hip4delta (deletion, cell growth assay) PMID:37787768
- pef1: pef1delta (deletion, cell growth assay) PMID:37787768
- wis2: wis2delta (deletion, cell growth assay) PMID:37787768
- mrt4: mrt4delta (deletion, cell growth assay) PMID:37787768
- cys2: cys2delta (deletion, cell growth assay) PMID:37787768
- wsp1: wsp1delta (deletion, cell growth assay) PMID:37787768
- leu2: leu2delta (deletion, cell growth assay) PMID:37787768
- srs2: srs2delta (deletion, cell growth assay) PMID:37787768
- ckb2 (CK2 family regulatory subunit protein): ckb2delta (deletion, cell growth assay) PMID:37787768
- dml1: dml1delta (deletion, cell growth assay) PMID:37787768
- laf1: laf1delta (deletion, cell growth assay) PMID:37787768
- dss1: dss1delta (deletion, cell growth assay) PMID:37787768
- SPOM_SPNCRNA.1064: SPNCRNA.1064+ (wild_type, Overexpression, cell growth assay) PMID:34984977
- nus1 (ditrans,polycis-decaprenylcistransferase): nus1delta (deletion, cell growth assay) PMID:37787768
- asc1: asc1delta (deletion, cell growth assay) PMID:37787768
- SPOM_SPBC56F2.05C: SPBC56F2.05cdelta (deletion, cell growth assay) PMID:37787768
- csm1: csm1delta (deletion, cell growth assay) PMID:37787768
- ptc4: ptc4delta (deletion, cell growth assay) PMID:37787768
- sur2: sur2delta (deletion, cell growth assay) PMID:37787768
- est1: est1delta (deletion, cell growth assay) PMID:37787768
- SPOM_SPNCRNA.941: SPNCRNA.941(145-922) (partial_nucleotide_deletion, Overexpression, cell growth assay) PMID:34984977
- rpl2802 (60S ribosomal protein uL15): rpl2802delta (deletion, cell growth assay) PMID:37787768
- eos1: eos1delta (deletion, cell growth assay) PMID:37787768
- sft2: sft2delta (deletion, cell growth assay) PMID:37787768
- brl2: brl2delta (deletion, cell growth assay) PMID:37787768
- tip1: tip1delta (deletion, cell growth assay) PMID:37787768
- vps35: vps35delta (deletion, cell growth assay) PMID:37787768
- cit1: cit1delta (deletion, cell growth assay) PMID:37787768
- pnk1: pnk1delta (deletion, cell growth assay) PMID:37787768
- ubx4: ubx4delta (deletion, cell growth assay) PMID:37787768
- rpm2: rpm2delta (deletion, cell growth assay) PMID:37787768
- hpz2: hpz2delta (deletion, cell growth assay) PMID:37787768
- med1: med1delta (deletion, cell growth assay) PMID:37787768
- SPOM_SPNCRNA.382: SPNCRNA.382+ (wild_type, Overexpression, cell growth assay) PMID:34984977
- mti2: mti2delta (deletion, cell growth assay) PMID:37787768
- rps1602: rps1602delta (deletion, cell growth assay) PMID:37787768
- vps66: vps66delta (deletion, cell growth assay) PMID:37787768
- swi6: swi6delta (deletion, cell growth assay) PMID:37787768
- met1: met1delta (deletion, cell growth assay) PMID:37787768
- rpl3703: rpl3703delta (deletion, cell growth assay) PMID:37787768
- rps3001: rps3001delta (deletion, cell growth assay) PMID:37787768
- fil1: fil1delta (deletion, cell growth assay) PMID:37787768
- ace2 (DNA-binding transcription factor Ace2): ace2delta (deletion, cell growth assay) PMID:37787768
- rpl702: rpl702delta (deletion, cell growth assay) PMID:37787768
- bud20: bud20delta (deletion, cell growth assay) PMID:37787768
- SPOM_SPNCRNA.175: SPNCRNA.175+ (wild_type, Overexpression, cell growth assay) PMID:34984977
- duo1: duo1delta (deletion, cell growth assay) PMID:37787768
- mpa1: mpa1delta (deletion, cell growth assay) PMID:37787768
- srb11: srb11delta (deletion, cell growth assay) PMID:37787768
- pha2: pha2delta (deletion, cell growth assay) PMID:37787768
- mrf1: mrf1delta (deletion, cell growth assay) PMID:37787768
- nup60: nup60delta (deletion, cell growth assay) PMID:37787768
- atp17: atp17delta (deletion, cell growth assay) PMID:37787768
- rbd2: rbd2delta (deletion, cell growth assay) PMID:37787768
- ptc2: ptc2delta (deletion, cell growth assay) PMID:37787768
- dcd1: dcd1delta (deletion, cell growth assay) PMID:37787768
- rpl901: rpl901delta (deletion, cell growth assay) PMID:37787768
- SPOM_SPNCRNA.1073: SPNCRNA.1073+ (wild_type, Overexpression, cell growth assay) PMID:34984977
- scd2: scd2delta (deletion, cell growth assay) PMID:37787768
- SPOM_SPNCRNA.177: SPNCRNA.177+ (wild_type, Overexpression, cell growth assay) PMID:34984977
- ubp16 (ubiquitin hydrolase Ubp16): ubp16delta (deletion, cell growth assay) PMID:37787768
- ura1: ura1delta (deletion, cell growth assay) PMID:37787768
- rep2 (transcriptional activator MBF subunit Rep2): rep2delta (deletion, cell growth assay) PMID:37787768
- mga2: mga2delta (deletion, cell growth assay) PMID:37787768
- rik1: rik1delta (deletion, cell growth assay) PMID:37787768
- rpl2102: rpl2102delta (deletion, cell growth assay) PMID:37787768
- swd3: swd3delta (deletion, cell growth assay) PMID:37787768
- SPOM_SPNCRNA.942: SPNCRNA.942+ (wild_type, Overexpression, cell growth assay) PMID:34984977
- rrp17: rrp17delta (deletion, cell growth assay) PMID:37787768
- uba42: uba42delta (deletion, cell growth assay) PMID:37787768
- SPOM_SPNCRNA.1130: SPNCRNA.1130+ (wild_type, Overexpression, cell growth assay) PMID:34984977
- SPOM_SPBC14C8.11C: SPBC14C8.11cdelta (deletion, cell growth assay) PMID:37787768
- rpp203: rpp203delta (deletion, cell growth assay) PMID:37787768
- alg9 (mannosyltransferase complex subunit Alg9): alg9delta (deletion, cell growth assay) PMID:37787768
- apl2: apl2delta (deletion, cell growth assay) PMID:37787768
- ilv5: ilv5delta (deletion, cell growth assay) PMID:37787768
- met3: met3delta (deletion, cell growth assay) PMID:37787768
- eme1: eme1delta (deletion, cell growth assay) PMID:37787768
- tpp1: tpp1delta (deletion, cell growth assay) PMID:37787768
- mcs4 (response regulator Mcs4): mcs4delta (deletion, cell growth assay) PMID:37787768
- lys2 (homoaconitate hydratase Lys2): lys2delta (deletion, cell growth assay) PMID:37787768
- SPOM_SPAC27E2.03C (Obg-like ATPase): ola1delta (deletion, cell growth assay) PMID:37787768
- rpl501: rpl501delta (deletion, cell growth assay) PMID:37787768
- SPOM_SPBC1105.01: SPBC1105.01delta (deletion, cell growth assay) PMID:37787768
- pck2: pck2delta (deletion, cell growth assay) PMID:37787768
- nab2: nab2delta (deletion, cell growth assay) PMID:37787768
- pho84: pho84delta (deletion, cell growth assay) PMID:37787768
- lys12: lys12delta (deletion, cell growth assay) PMID:37787768
- atp15 (F0-ATPase epsilon subunit Atp15): atp15delta (deletion, cell growth assay) PMID:37787768
- rqt2 (ATP-dependent RNA helicase): rqt2delta (deletion, cell growth assay) PMID:37787768
- hrr1: hrr1delta (deletion, cell growth assay) PMID:37787768
- cox17: cox17delta (deletion, cell growth assay) PMID:37787768
- rsc1: rsc1delta (deletion, cell growth assay) PMID:37787768
- ppr3: ppr3delta (deletion, cell growth assay) PMID:37787768
- elp3: elp3delta (deletion, cell growth assay) PMID:37787768
- rpp101: rpp101delta (deletion, cell growth assay) PMID:37787768
- ppk15: ppk15delta (deletion, cell growth assay) PMID:37787768
- SPOM_SPNCRNA.1415: SPNCRNA.1415+ (wild_type, Overexpression, cell growth assay) PMID:34984977
- SPOM_SPAC3C7.04 (transcription factor): SPAC3C7.04delta (deletion, cell growth assay) PMID:37787768
- usp102: usp102delta (deletion, cell growth assay) PMID:37787768
- rad31: rad31delta (deletion, cell growth assay) PMID:37787768
- mgr2: mgr2delta (deletion, cell growth assay) PMID:37787768
- ubp8: ubp8delta (deletion, cell growth assay) PMID:37787768
- ppk14: ppk14delta (deletion, cell growth assay) PMID:37787768
- spf1: spf1delta (deletion, cell growth assay) PMID:37787768
- rps401: rps401delta (deletion, cell growth assay) PMID:37787768
- dad1: dad1delta (deletion, cell growth assay) PMID:37787768
- mid2: mid2delta (deletion, cell growth assay) PMID:37787768
- hrp1 (CENP-A chaperone, CHD family Hrp1): hrp1delta (deletion, cell growth assay) PMID:37787768
- snr1: snr1delta (deletion, cell growth assay) PMID:37787768
- jac1: jac1delta (deletion, cell growth assay) PMID:37787768
- rpl2801: rpl2801delta (deletion, cell growth assay) PMID:37787768
- mal3: mal3delta (deletion, cell growth assay) PMID:37787768
- SPOM_SPNCRNA.1361: SPNCRNA.1361+ (wild_type, Overexpression, cell growth assay) PMID:34984977
- rps403: rps403delta (deletion, cell growth assay) PMID:37787768
- pxr1: pxr1delta (deletion, cell growth assay) PMID:37787768
- ade7: ade7delta (deletion, cell growth assay) PMID:37787768
- sec67: sec67delta (deletion, cell growth assay) PMID:37787768
- rpl3801: rpl3801delta (deletion, cell growth assay) PMID:37787768
- SPOM_SPBC1604.04: SPBC1604.04delta (deletion, cell growth assay) PMID:37787768
- nbs1 (Mre11 complex BRCT domain subunit Nbs1): nbs1delta (deletion, cell growth assay) PMID:37787768
- SPOM_SPAC607.02C: SPAC607.02cdelta (deletion, cell growth assay) PMID:37787768
- ndi1: ndi1delta (deletion, cell growth assay) PMID:37787768
- vas2: vas2delta (deletion, cell growth assay) PMID:37787768
- met16 (phosphoadenylyl-sulfate reductase (thioredoxin)): met16delta (deletion, cell growth assay) PMID:37787768
- zrt1: zrt1delta (deletion, cell growth assay) PMID:37787768
- rps1501: rps1501delta (deletion, cell growth assay) PMID:37787768
- pnc1: pnc1delta (deletion, cell growth assay) PMID:37787768
- gcs2: gcs2delta (deletion, cell growth assay) PMID:37787768
- atp25: atp25delta (deletion, cell growth assay) PMID:37787768
- met8: met8delta (deletion, cell growth assay) PMID:37787768
- mub1: mub1delta (deletion, cell growth assay) PMID:37787768
- hem14: hem14delta (deletion, cell growth assay) PMID:37787768
- ckb1: ckb1delta (deletion, cell growth assay) PMID:37787768
- red1: red1delta (deletion, cell growth assay) PMID:37787768
- SPOM_SPNCRNA.650: SPNCRNA.650+ (wild_type, Overexpression, cell growth assay) PMID:34984977
- cox16: cox16delta (deletion, cell growth assay) PMID:37787768
- cpc2: cpc2delta (deletion, cell growth assay) PMID:37787768
- rpl3202: rpl3202delta (deletion, cell growth assay) PMID:37787768
- rps1201: rps1201delta (deletion, cell growth assay) PMID:37787768
- gcn5: gcn5delta (deletion, cell growth assay) PMID:37787768
- tas3: tas3delta (deletion, cell growth assay) PMID:37787768
- SPOM_SPNCRNA.1642: SPNCRNA.1642+ (wild_type, Overexpression, cell growth assay) PMID:34984977
- sft1: sft1delta (deletion, cell growth assay) PMID:37787768
- cdc73: cdc73delta (deletion, cell growth assay) PMID:37787768
- kgd2: kgd2delta (deletion, cell growth assay) PMID:37787768
- rps602: rps602delta (deletion, cell growth assay) PMID:37787768
- mrpl1: mrpl1delta (deletion, cell growth assay) PMID:37787768
- emc1: emc1delta (deletion, cell growth assay) PMID:37787768
- prz1: prz1delta (deletion, cell growth assay) PMID:37787768
- SPOM_SPNCRNA.401: SPNCRNA.401+ (wild_type, Overexpression, cell growth assay) PMID:34984977
- trx2: trx2delta (deletion, cell growth assay) PMID:37787768
- rps2801: rps2801delta (deletion, cell growth assay) PMID:37787768
- dsc1 (ubiquitin-protein ligase E3): dsc1delta (deletion, cell growth assay) PMID:37787768
- pfd5: pfd5delta (deletion, cell growth assay) PMID:37787768
- rad52: rad52delta (deletion, cell growth assay) PMID:37787768
- loz1: loz1delta (deletion, cell growth assay) PMID:37787768
- ura2: ura2delta (deletion, cell growth assay) PMID:37787768
- sen1: sen1delta (deletion, cell growth assay) PMID:37787768
- SPOM_SPNCRNA.1348: SPNCRNA.1348+ (wild_type, Overexpression, cell growth assay) PMID:34984977
- SPOM_SPNCRNA.377: SPNCRNA.377+ (wild_type, Overexpression, cell growth assay) PMID:34984977
